# SoxR/ECA iModulon

Organism: Escherichia coli K-12 MG1655
Source: iModulonDB, dataset modulome
Method: independent component analysis of an RNA expression compendium
Expression variance explained: 0.50%

Member genes:
- potC (b1124): spermidine preferential ABC transporter membrane subunit PotC [Inorganic ion transport and metabolism]
- sapF (b1290): putrescine ABC exporter ATP binding protein SapF [Inorganic ion transport and metabolism]
- rsxC (b1629): SoxR [2Fe-2S] reducing system protein RsxC [Energy production and conversion]
- rsxD (b1630): SoxR [2Fe-2S] reducing system protein RsxD [Energy production and conversion]
- rsxG (b1631): SoxR [2Fe-2S] reducing system protein RsxG [Energy production and conversion]
- rsxE (b1632): SoxR [2Fe-2S] reducing system protein RsxE [Energy production and conversion]
- nth (b1633): endonuclease III [Replication, recombination and repair]
- recG (b3652): ATP-dependent DNA helicase RecG [Replication, recombination and repair]
- wecC (b3787): UDP-N-acetyl-D-mannosamine dehydrogenase [Cell wall/membrane/envelope biogenesis]
- rffG (b3788): dTDP-glucose 4,6-dehydratase 2 [Cell wall/membrane/envelope biogenesis]
- rffH (b3789): dTDP-glucose pyrophosphorylase 2 [Coenzyme transport and metabolism]
- rffC (b3790): dTDP-4-amino-4,6-dideoxy-D-galactose acyltransferase [Transcription]
- wecE (b3791): dTDP-4-dehydro-6-deoxy-D-glucose transaminase [Amino acid transport and metabolism]
- rffM (b3794): UDP-N-acetyl-D-mannosaminuronic acid transferase [Cell wall/membrane/envelope biogenesis]

Function: SoxR reducing system; ECA biosynthesis
Category: Redox Stress
